Organism: Homo sapiens
Source: Enrichr library DisGeNET
Set type: genes associated with a disease
Resource: https://www.disgenet.org

Genes (173):
ABCB6, ABCG5, ABCG8, ACTA2, ACTN4, ACVRL1, ADA2, AIP, ALMS1, APOA1, APOB, ARL6, ARMC5, B2M, BBIP1, BBS1, BBS10, BBS12, BBS2, BBS4, BBS5, BBS7, BBS9, BMPR2, CACNA1D,
CACNA1H, CALR, CBS, CD2AP, CDH23, CEP164, CEP290, CFAP418, COL3A1, COL4A3, COL4A4, COL4A5, CPOX, CUL3, CYP11B1, CYP11B2, CYP17A1, CYP21A2, DARS2, DYRK1B, ECE1, EGFR, ELN, ELP1, ENG,
ENPP1, ERCC4, ERCC6, ERCC8, F12, FBN1, FGA, FGFR2, FMO3, FN1, FOXE3, FOXF1, G6PC1, GATA5, GLA, GNAS, GPR101, GUCY1A1, HMBS, HSD11B2, IDUA, IFT172, IFT27, IFT54, INF2,
INVS, IQCB1, ITGA8, JAK2, KCNJ5, KCTD1, KLHL3, LDLR, LDLRAP1, LMNA, LOX, LYZ, LZTFL1, MAFB, MEN1, MFAP5, MKKS, MKS1, MT-CO1, MT-CO2, MT-CO3, MT-CYB, MT-ND1, MT-ND5, MT-ND6,
MT-TC, MT-TE, MT-TF, MT-TK, MT-TL1, MT-TQ, MT-TS1, MT-TS2, MT-TV, MT-TW, MUC1, MYH11, MYH9, MYLK, NF1, NKX2-5, NME1, NOTCH1, NOTCH2, NPHP1, NPHP3, NPHP4, NR3C1, NR3C2, NSMCE2,
OFD1, PAX2, PCSK9, PDE11A, PDE3A, PDE8B, PKD1, PKD2, PLIN1, PPARG, PPP1R3A, PRKACA, PRKAR1A, PRKG1, RET, SCNN1B, SCNN1G, SDCCAG8, SERPINA6, SH2B3, SLC2A10, SLC37A4, SMAD3, SMAD4, SMAD6,
SMARCAL1, SUGCT, TGFB2, TGFB3, TGFBR1, TGFBR2, TGFBR3, THPO, TMEM237, TNFRSF11A, TNFRSF11B, TP53, TRIM32, TTC8, USP8, VHL, WDPCP, WDR19, WNK1, WNK4, WT1, YY1AP1, ZMPSTE24

Set: Increase in blood pressure
